Disease: Fumaric aciduria
Species: Homo sapiens
Database: Orphanet rare diseases and associated genes
Description: Fumaric aciduria (FA), an autosomal recessive metabolic disorder, is most often characterized by early onset but non-specific clinical signs: hypotonia, severe psychomotor impairment, convulsions, respiratory distress, feeding difficulties and frequent cerebral malformations, along with a distinctive facies. Some patients present with only moderate intellectual impairment.
Identifier: ORPHA:24
Parent terms: is a Tricarboxylic acid cycle disorder; is a Neurometabolic disease; is a Mitochondrial disease with peripheral neuropathy; is a Mitochondrial disease with epilepsy

Associated genes (1):
- FH (fumarate hydratase): disease-causing germline mutation(s) (loss of function), PMID:20301679
